Relations of Homo sapiens ISG20 in curated interaction databases, through Pathway Commons

ISG20 interacts with CSNK1G3 (IntAct/BioGRID) [PMID 28514442, 33961781]; EEPD1 (IntAct/BioGRID) [PMID 28514442, 33961781]; EFR3A (IntAct/BioGRID) [PMID 28514442]; EPB41L1 (IntAct/BioGRID) [PMID 28514442]; ERICH5 (IntAct/BioGRID) [PMID 28514442]; GNAQ (IntAct/BioGRID) [PMID 28514442]; GNAZ (IntAct/BioGRID) [PMID 28514442]; NCAM1 (IntAct/BioGRID) [PMID 28514442]; PLXNB1 (BioGRID) [PMID 33961781]; PTPRG (IntAct/BioGRID) [PMID 28514442, 33961781]; RIGI (BioGRID) [PMID 32513696]; SRC (IntAct/BioGRID) [PMID 28514442, 33961781]; STXBP5L (BioGRID) [PMID 25002582].